# response to nitrate starvation

Organism: Arabidopsis thaliana
Source: Gene Ontology annotations
Aspect: biological process
Evidence codes: IEP expression pattern; IGI genetic interaction; IMP mutant phenotype

Any process that results in a change in state or activity of a cell or an organism (in terms of movement, secretion, enzyme production, gene expression, etc.) as a result of a starvation stimulus, deprivation of nitrate.

Genes annotated directly (14):
- AT1G16950 (uncharacterized protein): involved in, IEP PMID:24179096
- AT1G47485 (carboxy-terminally encoded peptide protein): involved in, IEP PMID:24179096
- AT1G59835 (DNA-directed RNA polymerase II subunit RPB1-like protein): involved in, IEP PMID:24179096
- AT1G72180 (Leucine-rich receptor-like protein kinase family protein): acts upstream of or within, IGI with XIP1 PMID:25324386
- AT2G23440 (uncharacterized protein): involved in, IEP PMID:24179096
- AT3G25790 (myb-like transcription factor family protein): involved in, IMP PMID:27419465
- AT4G33070 (Thiamine pyrophosphate dependent pyruvate decarboxylase family protein): involved in, IEP PMID:38165809
- AT4G35270 (Plant regulator RWP-RK family protein): involved in, IMP PMID:36752317
- AT5G53420 (CCT motif family protein): acts upstream of or within, IMP PMID:31641075
- AT5G66815 (uncharacterized protein): involved in, IEP PMID:24179096
- EBP (ethylene-responsive element binding protein): involved in, IEP PMID:38165809
- EFS (histone-lysine N-methyltransferase): acts upstream of or within, IMP PMID:31641075
- SUS4 (sucrose synthase 4): involved in, IEP PMID:38165809
- XIP1 (Leucine-rich repeat transmembrane protein kinase family protein): acts upstream of or within, IGI with AT1G47485 PMID:25324386

Identifier: GO:0090548
Parent terms: is a response to starvation
